AFF3 (Homo sapiens): relations recorded in MSigDB transcription factor motif sets

AFF3 has its expression controlled by BPTF; CEBPB; DBP; FOXA1; FOXA2; FOXD3; FOXO4; HNF1A; LEF1; MSX1; NR3C1; OR5I1; PCBP1; POU2F1; PTF1A; TAL1; TCF3; TCF4; VSX1; ZEB1; ZHX2.